Fibroblast Lung Human
Homo sapiens, Enrichr library CellMarker 2024

Set type: marker genes of a cell type
Resource: http://bio-bigdata.hrbmu.edu.cn/CellMarker/

Genes (42):
ADGRE5, S100A4, CD36, COL6A2, TOPORS, DCN, PDGFRB, S100A8, GAS6, CDKN1A, DDR2, THY1, KMT2B, LUM, TWIST2, VIT, VCAN, S100A9, MYC, AMH, COL1A1, PTPN13, PTPRC, COL1A2, COL3A1,
FBLN2, DKK3, C1R, P4HA1, SNAI1, CD163, CEL, VIM, CCN2, FBN1, CD34, PRRX1, GSN, OSER1, PDGFRA, TCF21, IL6
